Organism: Homo sapiens
Source: ChEA3 tissue library, innate immunity
Content: genes co-expressed with the factor in samples of this tissue

Co-expressed genes (300):
RP11-673D15.7, RPS7P7, ILDR1, IL3, RP11-216N14.7, MLYCD, SEL1L2, SAMD11P1, MTCO2P33, AC104978.1, RPS26P47, RP11-93O14.1, RP1-207H1.2, ELOCP20, RP11-1360M22.2, RP11-810K23.6, RAD1P2, ADAM6, ELOCP28, RP5-828K20.1, TNPO1P2, RPL21P106, TCEA1P4, TNPO1P3, ZNF962P,
ENPP7P6, RP11-950K24.2, SLC35F4, RP11-468E2.6, RP11-58K22.2, RP4-535B20.2, ZNF683, ATP5MGP3, LMAN1L, IGKV4-1, ZNF488, ZNF355P, TRAF6P1, DNAH8, IGHJ2, UBA52P5, AP002884.2, RP11-3D23.1, GINS3, CBLN4, CCNP, CENPCP1, RP11-6L6.2, DAOA, RP11-369K16.1,
RP11-894J14.5, RP11-643G16.4, RP11-355O1.7, H4C16, PPP1R2P1, GAPDHP42, AC098614.2, PSORS1C1, IGHV4-34, RP11-123C21.2, CGA, PRKXP1, FANCC, MUC15, NTAN1P2, PIN4P1, GRAP2, ABCD2, ZBTB8OSP2, METTL21EP, RPS11P7, RP11-567M21.3, RPS10P14, RPS16P5, CTC-421K24.1,
SLAMF6, CCT8P1, C4orf17, MEIKIN, DUSP18, ADGRF3, C6orf163, ZNF271P, NLRC5, RPL5P5, RPS18P9, RP11-466F5.6, TRIM60, LRTM3, BLK, PTCD2, GTF2IP11, CENPC, MKRN2OS, EEF1DP2, RNF6, PIWIL1, HNRNPCP4, CH17-296N19.1, RP11-553N16.1,
KLF2P2, C11orf65, C2orf42, UVSSA, TSSK6, FRMPD2, RPL23AP37, RSPH14, RP11-302B13.5, PABPC1P3, PIGO, EIF5AP2, ZNF417, YAE1, LHX4, GGT7, SRP54-AS1, PWWP2A, RP11-390M11.1, MMAA, RP11-244J10.1, CTD-2583A14.11, NIPSNAP3B, WNT9B, TSTD3P,
ARHGEF38, STKLD1, TAF9BP1, RP11-244E17.1, ZNF812P, TRAF6, RPA1, CTD-2124B8.2, C1orf159, PLN, POLH, RPL30P11, RHOXF2, SSX7, VWA2, MRGPRX3, TRIM46, TTLL10, FMO9P, NCR3, STOML1, PEX3, SNX31, SLC22A11, ASB15,
ZCCHC2, LBX2, RP11-705C15.2, ZNF695, LIAS, MFSD2B, ADAMTS7P4, RP3-393P12.1, FCRL5, KIAA0040, BICDL2, RPL23AP74, AC073072.1, RAF1, LDAH, ANKUB1, RP5-994D16.12, RP11-118H4.1, NUCKS1P1, CNTNAP3, LINC00933, KCNRG, LRRFIP1P1, XXBAC-BPG181B23.6, HNRNPA1P4,
DHX37, RP11-343H5.4, HYAL4, GORASP1, HNF1A, CD19, LAX1, C10orf88, PCED1B, G6PC1, CALHM1, ZNF507, NOC3L, BAG5, ATP2A1, AC133965.1, ZNF860, FCRLA, WARS1, CTB-133G6.1, POLG2, PSMF1, S1PR5, MAK, SOX30,
CCDC138, CCDC141, ABHD6, ZNF142, NDUFB4P11, RP11-492D6.3, TRIM38, PPP1R3G, CHODL, APOBEC3D, RP11-386I23.1, IGHV4-31, UNGP1, WARS2, ASZ1, MRPL44, RP11-777J24.1, MFSD11, WDR53, CYP20A1, PEX11B, TMEM210, POC5, BCAS4, GMPPA,
CARINH, LINS1, PLEK, HNF4G, STAT1, GLIPR1L1, SHLD1, AL365273.1, MIA2, RP11-407P18.1, TANGO6, CHIC1, POTEH, EEIG1, RBM23, SEC24C, RP1-199J3.5, KYAT3, VCF1, RAC2, TIMM29, OR1AB1P, ZPBP2, AL049794.1, DAPP1,
SLC25A38, CTSLP2, OTUD6A, PLS1, ATF7IP2, AAR2, RBM41, ZNF252P, AOC4P, MS4A1, CYBC1, SERF1A, RASSF9, CDYL2, DGLUCY, ABC7-42418200C9.1, TEC, APOD, PTPRVP, FMO5, IFNG, RP11-203F10.6, APOL6, RP11-99A14.1, SLC25A21,
LGR6, RGSL1, ZNF717, GBP4, SPDYE2, NAIF1, PGAP2, RP11-308D16.2, MBLAC1, GVINP1, CTD-2651B20.5, TRMT13, SHC1P2, TMPPE, MPV17L2, TAP1, BTN2A3P, RP11-1109M24.14, TERB2, SCN7A, PLA2G4E, AP006285.1, AP006285.2, CES2, CPB1

Transcription factor: TBX21 (T-box transcription factor 21)
